Organism: Homo sapiens
Source: DSigDB
Evidence: PubChem bioassay activity

Targets (9):
- ATAD5 (ATPase family AAA domain containing 5): Potency 8.1961 uM
- ATXN2 (ataxin 2): Potency 22.3872 uM
- CHRM1 (cholinergic receptor muscarinic 1)
- CHRM5 (cholinergic receptor muscarinic 5)
- EHMT2 (euchromatic histone lysine methyltransferase 2): Potency 11.2202 uM
- NR2F2 (nuclear receptor subfamily 2 group F member 2)
- PRKACA (protein kinase cAMP-activated catalytic subunit alpha)
- ROCK2 (Rho associated coiled-coil containing protein kinase 2)
- TDP1 (tyrosyl-DNA phosphodiesterase 1): Potency 14.581 uM; Potency 23.1093 uM

Compound: 1-(5-ISOQUINOLINESULFONYL)-2-METHYLPIPERAZINE
